TERPINOLENE
Homo sapiens, DSigDB

Evidence: PubChem bioassay activity

Targets (1):
- ESR1 (estrogen receptor 1): Potency 68.5896 uM
